Disease: cardiofaciocutaneous syndrome 2
Species: Xenopus laevis
Database: Alliance of Genome Resources disease annotations
Description: A cardiofaciocutaneous syndrome that has material basis in heterozygous mutation in the KRAS gene on chromosome 12p12.1.
Identifier: DOID:0111461
Synonyms: CFC2
Parent terms: is a autosomal dominant disease; is a cardiofaciocutaneous syndrome
Evidence codes: IEA electronic annotation

Associated genes (2):
- krasl.L (KRAS proto-oncogene, GTPase like L homeolog): implicated via orthology, IEA based on KRAS (Hsa)
- krasl.S (KRAS proto-oncogene, GTPase like S homeolog): implicated via orthology, IEA based on KRAS (Hsa)
